Organism: Homo sapiens
Source: DrugCentral

Targets (5):
- CA1 (carbonic anhydrase 1): pKi 6.48; enzyme
- CA2 (carbonic anhydrase 2): pKi 5.9; enzyme
- CA4 (carbonic anhydrase 4): enzyme
- KCNMA1 (potassium calcium-activated channel subfamily M alpha 1): ion channel
- SLC12A3 (solute carrier family 12 member 3): inhibitor; mechanism of action; pA2 7.01; transporter

Compound: hydrochlorothiazide
